exacerbation
Homo sapiens, Harmonizome dataset GeneRIF Biological Term Annotations

Set type: biological term
Association: gene-biological term associations from literature-supported statements describing functions of genes
Measurement: association by literature curation

Genes (78):
- EGFR (epidermal growth factor receptor)
- IL5 (interleukin 5)
- ATP6AP2 (ATPase H+ transporting accessory protein 2)
- SOD1 (superoxide dismutase 1)
- AVP (arginine vasopressin)
- CXCL8 (C-X-C motif chemokine ligand 8)
- MMP9 (matrix metallopeptidase 9)
- DEFA4 (defensin alpha 4)
- CCNA2 (cyclin A2)
- IL17A (interleukin 17A)
- CRP (C-reactive protein)
- TNNT2 (troponin T2, cardiac type)
- IL1B (interleukin 1 beta)
- HSPA5 (heat shock protein family A (Hsp70) member 5)
- APP (amyloid beta precursor protein)
- SFTPB (surfactant protein B)
- PML (PML nuclear body scaffold)
- RNASE3 (ribonuclease A family member 3)
- CYSLTR1 (cysteinyl leukotriene receptor 1)
- MAPK14 (mitogen-activated protein kinase 14)
- ENPP3 (ectonucleotide pyrophosphatase/phosphodiesterase 3)
- F5 (coagulation factor V)
- TAC1 (tachykinin precursor 1)
- FGF2 (fibroblast growth factor 2)
- ADIPOQ (adiponectin, C1Q and collagen domain containing)
- IL33 (interleukin 33)
- VCAM1 (vascular cell adhesion molecule 1)
- PON2 (paraoxonase 2)
- CCL2 (C-C motif chemokine ligand 2)
- ADRB2 (adrenoceptor beta 2)
- ITGA4 (integrin subunit alpha 4)
- ANXA2 (annexin A2)
- CCL3 (C-C motif chemokine ligand 3)
- BDKRB1 (bradykinin receptor B1)
- TNF (tumor necrosis factor)
- IL13 (interleukin 13)
- TGFB1 (transforming growth factor beta 1)
- DEFA3 (defensin alpha 3)
- TIMP1 (TIMP metallopeptidase inhibitor 1)
- SELE (selectin E)
- TLR2 (toll like receptor 2)
- NPY (neuropeptide Y)
- VWF (von Willebrand factor)
- SESN2 (sestrin 2)
- PCNA (proliferating cell nuclear antigen)
- CHI3L1 (chitinase 3 like 1)
- KLF2 (KLF transcription factor 2)
- CX3CL1 (C-X3-C motif chemokine ligand 1)
- IL6 (interleukin 6)
- IL4 (interleukin 4)
- MPO (myeloperoxidase)
- CX3CR1 (C-X3-C motif chemokine receptor 1)
- HSPA4 (heat shock protein family A (Hsp70) member 4)
- C5AR1 (complement C5a receptor 1)
- IFNA1 (interferon alpha 1)
- NOTCH1 (notch receptor 1)
- S100A8 (S100 calcium binding protein A8)
- NPPB (natriuretic peptide B)
- SLC6A4 (solute carrier family 6 member 4)
- ANXA1 (annexin A1)
- NFASC (neurofascin)
- HFE (homeostatic iron regulator)
- F2RL1 (F2R like trypsin receptor 1)
- SCN4A (sodium voltage-gated channel alpha subunit 4)
- TLR3 (toll like receptor 3)
- PDCD1 (programmed cell death 1)
- MUC5AC (mucin 5AC, oligomeric mucus/gel-forming)
- TLR4 (toll like receptor 4)
- CXCL10 (C-X-C motif chemokine ligand 10)
- CFTR (CF transmembrane conductance regulator)
- CCL28 (C-C motif chemokine ligand 28)
- IL10 (interleukin 10)
- ZFP36 (ZFP36 zinc finger CCCH-type)
- RELA (RELA proto-oncogene, NF-kB subunit)
- HLA-C (major histocompatibility complex, class I, C)
- CCL11 (C-C motif chemokine ligand 11)
- IGF1 (insulin like growth factor 1)
- TREM1 (triggering receptor expressed on myeloid cells 1)
